# SREBF2 (sterol regulatory element binding transcription factor 2)

Organism: Homo sapiens
Source: ChEA3 tissue library, lymphatic
Content: genes co-expressed with the factor in samples of this tissue

Co-expressed genes (300):
RAVER1 PPP6R1 PTPN23 PRRC2A CHERP CNOT3 ILF3 TCF3 CPSF7 RAPGEF1 NCOR2 DBF4B PCNX3 MEN1 DNM2 KRABD3 DHX37 SBF1 CIZ1 MAP4K2 DOT1L TBC1D9B ARHGEF2 ANKRD52 PLXNA3
FBRS TBC1D10B ATXN2L CCDC154 ATP2A3 MED24 MBD1 PRRC2B KDM5C SNRNP200 SNAPC4 SUPT6H ZNF707 PRPF8 CHTF18 LARP1 INPPL1 PHRF1 POM121 RHBDF2 CNTROB HNRNPUL2-BSCL2 SMYD5 FBXO46 CYB561A3
TMEM131 TAB1 DCAF15 ITPR3 PLEKHG2 RNF31 UBE2Z ZNF777 UBE2O MYO9B FOXP4 LRSAM1 ZNF213 PRR12 ABR CAD GGA2 LRRC56 MAU2 PTBP1 USP11 XRCC3 ZNF783 GRB2 TRIM28
NFRKB GAREM2 DERL3 PELP1 CCDC136 KMT2B DAZAP1 LDB1 SEC16A SYMPK WNT10A SIPA1L3 P2RX5 CIC CMTR1 GGA3 RANGAP1 SRRM2 KCTD5 NUP210 TJAP1 FZR1 JADE2 CELF1 MAP3K14
ARHGEF1 GRIN3B ATP13A1 STAT6 FMNL1 TRPC4AP FBXO41 PPP6R2 KCNH8 POLM SMG7 CD74 USP19 LENG8 E2F5 CDAN1 CLASRP BRD4 TRMT2B WDR4 PITPNM1 PRKD2 CCAR2 PACS1 ZNF76
GMEB2 SEPTIN9 LIG1 HSD17B1P1 STRADA CTA-150C2.20 ZBTB12 SGSM3 RASAL3 ADAR TACC3 INPP5E PRCC ACIN1 BAG6 CHD3 TCOF1 SF1 SLC2A6 SETD1A NDOR1 MAP3K9 SLC15A3 SCAF1 CARMIL3
PPIL2 QSOX2 CARMIL2 RP13-346H10.2 EEIG1 TGFB1 RANBP3 PRDM8 UBA1 ZMIZ2 HPS4 SCRIB TBC1D22A LRWD1 SAFB ANKRD11 CPSF4 DEPDC5 ADCK2 ZNF202 ILDR1 LARGE2 ELL3 VAC14 ALOX12
MED22 TNK2 ELK2AP MAPK8IP3 UPF1 PPM1J TUBGCP6 EBF4 VAV2 SLC29A2 TUT1 ALG1L13P NOM1 PHF8 LRRC24 GRIPAP1 IPO13 MED25 NELFB DVL2 PTOV1 ZC3H12D MAP7D1 MLLT6 EVI5L
DENND4B NCOA5 NUP188 TSPAN17 LIMK1 TRIM11 RP11-435F17.3 FMNL3 RNF220 RNF44 IFT27 PARP12 AKT2 PCYOX1L CTD-2509G16.3 TAF4 CD22 RTEL1-TNFRSF6B LAPTM5 KCNN4 ZNF384 THOP1 POM121C CXXC1 GGT7
INCENP MTA2 HIVEP3 FBRSL1 RERE ANKZF1 CCDC78 EIF4G1 SHISA8 GCN1 PNPLA6 PTBP1P NOP9 PARP6 ZC3H18 SMARCA4 PLCG1 PLEKHG4 ASXL1 DNHD1 MTMR14 ATF6B TFEB SART3 RRP1B
TRRAP INO80E U2AF2 CC2D1A CYTH1 NCAPH2 TIMELESS KHSRP MAP3K10 GIGYF1 NDST2 IFFO1 CLSTN1 CCDC88B PPP1R3F CYCSP10 ACTR5 CAPRIN2 TMC6 CLIP2 ZNF239 HPCAL1 WWC3 RANBP10 FSCN2
HECTD3 RECQL5 PRAG1 ANGPTL6 SMARCD1 RFX1 LRCH4 HHAT SEL1L3 MFSD12 FHIP2B PHF12 ZNF696 ADAMTS7 CCDC61 PPAN KDM1B EP400 HLA-DRB1 HSF1 WDR6 YJEFN3 EVL RP11-553L6.3 AC006987.6
